mir-4477
Homo sapiens, miEAA, miRBase Family precursor

microRNAs (2):
- hsa-mir-4477a
- hsa-mir-4477b
